GO term: embryonic hindlimb morphogenesis
Species: Xenopus tropicalis
Database: Gene Ontology annotations
Description: The process, occurring in the embryo, by which the anatomical structures of the hindlimbs are generated and organized. The hindlimbs are the posterior limbs of an animal.
Identifier: GO:0035116
Parent terms: is a embryonic limb morphogenesis; is a hindlimb morphogenesis
Aspect: biological process
Evidence codes: IMP mutant phenotype

Genes annotated directly (1):
- thra (thyroid hormone receptor alpha): acts upstream of or within, IMP (part of metamorphosis) PMID:29126198
